GO term: group II metabotropic glutamate receptor activity
Species: Homo sapiens
Database: Gene Ontology annotations
Description: A G protein-coupled receptor that is activated by trans-1-aminocyclopentane-1,3-dicarboxylic acid (t-ACPD) and inhibits adenylate cyclase activity.
Identifier: GO:0001641
Parent terms: is a adenylate cyclase inhibiting G protein-coupled glutamate receptor activity
Aspect: molecular function
Evidence codes: IBA biological aspect of ancestor; IEA electronic annotation

Genes annotated directly (2):
- GRM2 (glutamate metabotropic receptor 2): enables, IBA; IEA
- GRM3 (glutamate metabotropic receptor 3): enables, IBA; IEA
